positive regulation of sarcomere organization
Gallus gallus, Gene Ontology annotations

Any process that increases the rate, frequency or extent of myofibril assembly by organization of muscle actomyosin into sarcomeres. The sarcomere is the repeating unit of a myofibril in a muscle cell, composed of an array of overlapping thick and thin filaments between two adjacent Z discs.

Identifier: GO:0060298
Synonyms: positive regulation of sarcomere organisation
Parent terms: is a positive regulation of striated muscle cell differentiation; is a positive regulation of cytoskeleton organization; is a regulation of sarcomere organization; is a positive regulation of supramolecular fiber organization
Regulates: positively regulates sarcomere organization
Aspect: biological process
Evidence codes: IEA electronic annotation

Genes annotated directly: involved in, IEA (4):
A0A8V0ZUU8, BMP10, MYLK, PROX1
